Regulon: AT4G16150 binding targets
Species: Arabidopsis thaliana
Database: Plant Cistrome DAP-seq (O'Malley et al. 2016)
Family: CAMTA
Product: calmodulin-binding transcription activator 5
GEO sample: GSM1925269
Assay: DAP-seq on native, methylated leaf genomic DNA
Peaks: 773
Target rule: peak summit from 1,000 bp upstream to 200 bp downstream of the gene start

Genes with a peak near their start (391):
YUC11, RPN12b, AT1G78230, GSL8, AT2G32210, AT5G07260, AT4G39780, AT3G22910, AT5G59616, AT1G66500, AT3G12410, HAK5, ATAF1, AT3G56020, DDF1, VAMP712, AT4G09965, AT1G18740, AT3G60180, AT2G44640, AT5G58100, AT3G49540, AGP2, ATTPPA, AT1G15170,
AT4G04340, AT3G10300, AT4G01000, OCT6, AT3G10290, ACA2, AT3G18170, NTMC2T6.2, AT5G22180, AT4G04078, AT3G14330, CDPK6, AT4G18060, AT1G16850, AT4G18070, AT5G52960, GRV2, AT5G59613, AT3G59460, UBC23, NPR3, AT1G78280, AT5G27395, AT1G66510, AT4G39320,
AT1G68670, AT1G18210, AT2G34910, AT3G14595, AT1G13380, AT3G15357, ABI5, AT1G14770, PRK1, AT5G05330, DAU1, AT3G46080, ADR1-L2, LGT8, TBL9, AT3G07195, AT3G56350, AT1G02660, AT4G27400, MED19A, AT3G49720, EDR1, CIPK9, AT4G35985, FIM1,
EIN3, NET4B, FIB4, BZIP28, ABCE2, AT1G21000, AT3G55646, PEX11E, BME3, AT3G55430, PAPS1, AT5G42950, RBL3, OWL1, CP31B, GA2OX6, MKK4, AT4G23432, AT1G71070, AT5G09630, SCPL19, CYP94B1, FHL, AT1G09575, SZF1,
AT5G22040, AT2G44200, AT1G80720, IREG2, CCP3, AT5G03620, CML23, NPX1, ATGSTF13, AT1G11960, PUX3, AT5G57610, NCRK, SRC2, AT5G35380, ALA3, AT3G18350, BAM7, AT1G02670, MSL4, AT1G50660, AT4G14500, AT5G46910, AT2G44198, AT5G10460,
HUB1, BI1, AT2G30032, AT2G33180, BAP1, IQD22, AT1G59960, AT1G16000, AT1G74448, SRO5, AT5G53570, AT2G47880, PPI1, AT4G36000, CCD8, AT2G05580, AT1G11210, AT1G74450, NF-YB2, MIOX2, AT1G51560, UBQ11, SPL8, HAM4, AT2G25250,
PSK2, AT3G07760, MLO1, GASA2, KCS14, MIR864, NAC062, AT1G78790, AT3G12290, AT5G62510, ARC5, AT5G08500, AT1G59860, GLP4, AT5G01670, AT5G17350, CHR23, FHY1, EMB2423, AT3G02840, AT1G70790, AT4G32440, ACR7, AT5G01750, AT4G16830,
ACHT2, AT1G73160, RRTF1, AT5G22600, RTFL12, AT5G15780, GYRB1, SEC15B, AT5G50900, AT4G22758, AT4G02830, AT3G62820, AT5G55210, AT1G21420, AT5G23470, AT3G63050, AT2G18750, AT4G35655, CAM3, CAM2, AT4G14360, AT5G43140, CNGC7, ASG1, ALDH3H1,
GLP9, AT1G11970, CYC3B, AT1G78070, AT3G06750, BAM1, AT5G10750, PERK1, AT4G35987, AT2G20870, SLG1, AT1G16858, AT1G19470, AT1G15150, CYCD3;2, AGP1, AT2G42360, AT2G28690, AGL52, RBR1, TPI, OHP2, CBF4, AT5G58720, AT4G14370,
AT5G11310, AT3G13230, AT5G43620, IDN2, ERD7, NUDT4, AT3G08762, SKIP2, PDX1.2, AT3G30280, LUG, AT2G23118, AT4G27390, ROPGEF4, AAPT1, AT5G64850, AT4G22160, PIA1, AT4G17612, AT3G58130, VSR5, STZ, AT5G20885, AT5G45350, PAO1,
AT4G02120, AT2G01023, AT3G61980, sks4, ARF1, AT1G44130, AT4G30350, AT4G23730, AT2G05810, CAF1a, SPPL4, AT4G17610, AT1G48440, AT2G24130, AT5G35110, AT5G38700, AT5G39785, BEL1, AT5G44760, AT3G63480, AT1G23350, AT1G70590, UTR1, TOM1, AT4G29560,
FER3, DGK1, AT5G33390, AT1G59910, AT4G09970, LIL3:2, AT3G14340, AT1G15165, GulLO3, AT5G11770, AT3G27050, TCH2, AT5G42570, AT5G24593, AT5G37550, AT1G61540, AT4G09640, PD1, AT3G61080, HB-7, EMB3126, LEA14, UGT85A4, AT2G34930, AT5G03560,
AT5G17850, COBL8, AT3G60920, AT2G45820, TRB1, NIC3, PYL5, NVL, AT2G20635, AT5G65300, AT1G62320, AT1G01471, AT5G38890, AT4G18596, PSY1, ICK6, LSD1, AtIPCS1, AT1G17620, SOB5, AT3G01410, AT5G58090, AT5G55220, AT4G19200, AT1G59850,
GRF9, AT5G46170, ERD14, AUG5, AT2G35290, MYB96, BPS3, SMO1-2, AT5G16360, AT1G21800, AT3G21320, AT5G04710, KUP9, GTE8, EXLA3, AT5G55040, AT2G17660, AT2G23120, AT3G18535, SFC, AT4G27395, PQL3, GLP5, AT4G33920, AT2G33510,
AT1G74010, AT5G11070, AT3G27540, AT4G00350, AT2G21500, AT5G10455, AT4G14490, AT2G17845, AT5G11780, TPS7, AT4G30250, TAF4, AT3G56360, AT1G48430, AT5G42050, CEP1, AT4G18280, AT2G40430, AT2G27260, AT4G17800, LAX1, ERF7, PI4K GAMMA 4, AT3G62710, AT5G45630,
DAZ3, emb2735, AT1G56660, AT4G37510, AT1G24256, AT4G26255, AT5G13310, AT1G16860, GTE3, AT5G06060, NUDT21, AT3G30160, TIP, AT2G40004, AVP1, ECT8
